SLC35E2A (Homo sapiens): relations recorded in curated interaction databases

SLC35E2A interacts with ADAM33 (BioGRID) [PMID 32296183]; CLCA4 (BioGRID) [PMID 32296183]; ELAVL1 (BioGRID) [PMID 19322201]; ICAM2 (BioGRID) [PMID 33961781]; PLP1 (IntAct/BioGRID) [PMID 32296183]; TOP3B (BioGRID) [PMID 35748872]; YTHDC1 (BioGRID) [PMID 34048709].